Organism: Mus musculus
Source: Mouse Genome Informatics, Mammalian Phenotype annotations of single-gene genotypes

Genes whose perturbation gives this phenotype (9):
- C1qtnf4 (C1q and tumor necrosis factor related protein 4): C1qtnf4<em1Smoc>/C1qtnf4<em1Smoc> PMID:33080044
- Spi1 (Spi-1 proto-oncogene): Spi1<tm1Ram>/Spi1<tm1Ram> PMID:8896458
- Ikzf1 (IKAROS family zinc finger 1): Ikzf1<plstc>/Ikzf1<plstc> PMID:12871645
- Rb1 (RB transcriptional corepressor 1): Rb1<tm1Tyj>/Rb1<tm1Tyj> PMID:16449662
- Cd82 (CD82 antigen): Cd82<tm1Kjbr>/Cd82<tm1Kjbr> PMID:35754722
- Epsti1 (epithelial stromal interaction 1): Epsti1<em1Mjnh>/Epsti1<em1Mjnh> PMID:29217193
- Msmp (microseminoprotein, prostate associated): Msmp<em1Jzx>/Msmp<em1Jzx> PMID:31813573
- Mmd (monocyte to macrophage differentiation-associated): Mmd<tm1Beij>/Mmd<tm1Beij> PMID:33421113
- Csf1r (colony stimulating factor 1 receptor): Csf1r<tm1Ers>/Csf1r<tm1Ers> PMID:16444257

Phenotype: abnormal macrophage differentiation
atypical production of or inability to produce the large mononuclear phagocytes which differentiate from monocytes, are typically resident in a particular tissue, and capable of phagocytosing a variety of extracellular particulate material, including immune complexes, microorganisms, and dead cells
Identifier: MP:0008113
Parent terms: is a abnormal mononuclear cell differentiation; is a abnormal macrophage morphology
